GO term: Malpighian tubule morphogenesis
Species: Drosophila melanogaster
Database: Gene Ontology annotations
Description: The process in which the anatomical structures of the Malpighian tubule are generated and organized. This process takes place entirely during the embryonic phase. A Malpighian tubule is a fine, thin-walled excretory tubule in insects which leads into the posterior part of the gut.
Identifier: GO:0007443
Parent terms: is a embryonic morphogenesis; is a renal tubule morphogenesis; part of embryonic hindgut morphogenesis; part of Malpighian tubule development
Child terms with annotated genes: regulation of Malpighian tubule size (4); epithelial cell proliferation involved in Malpighian tubule morphogenesis (11); Malpighian tubule bud morphogenesis (3); cell rearrangement involved in Malpighian tubule morphogenesis (1); cell morphogenesis involved in Malpighian tubule morphogenesis (1)
Aspect: biological process
Evidence codes: IMP mutant phenotype; TAS traceable author statement

Genes annotated directly (31):
- twi (twist): involved in, IMP PMID:10502111
- pbl (pebble): involved in, IMP PMID:10502111
- cv-c (crossveinless c): involved in, IMP PMID:15843408
- Dad (Daughters against dpp): involved in, IMP PMID:20708591
- zip (zipper): involved in, IMP PMID:9806782
- sna (snail): involved in, IMP PMID:10502111
- kkv (krotzkopf verkehrt): involved in, IMP PMID:10502111
- raw (raw): involved in, IMP PMID:9286684; IMP PMID:9927461
- trh (trachealess): involved in, IMP PMID:10502111
- crb (crumbs): involved in, IMP PMID:19567473
- odd (odd skipped): involved in, IMP PMID:17011543
- shn (schnurri): involved in, IMP PMID:10502111
- EcR (Ecdysone receptor): involved in, IMP PMID:20209436
- byn (brachyenteron): involved in, IMP PMID:9012492
- ct (cut): involved in, TAS PMID:10512197; TAS PMID:11810238
- crn (crooked neck): involved in, IMP PMID:10502111
- thr (three rows): involved in, IMP PMID:10502111; IMP PMID:9927461
- fand (fandango): involved in, IMP PMID:10502111; IMP PMID:9927461
- fkh (fork head): involved in, IMP PMID:21698206
- ecd (ecdysoneless): involved in, IMP PMID:20209436
- vkg (viking): involved in, IMP PMID:20708591
- barr (barren): involved in, IMP PMID:9927461
- put (punt): involved in, IMP PMID:10502111
- dpp (decapentaplegic): involved in, IMP PMID:20708591
- pim (pimples): involved in, IMP PMID:10502111
- rib (ribbon): involved in, IMP PMID:9286684
- Pvr (PDGF- and VEGF-receptor related): involved in, IMP PMID:20708591
- Pvf1 (PDGF- and VEGF-related factor 1): involved in, IMP PMID:20708591
- SPARC (Secreted protein, acidic, cysteine-rich): involved in, IMP PMID:20708591
- cad (caudal): involved in, TAS PMID:10512197
- Egfr (Epidermal growth factor receptor): involved in, IMP PMID:9927461

Further genes annotated to more specific terms (12):
- ac (achaete)
- ase (asense)
- Kr (Kruppel)
- l(1)sc (lethal of scute)
- N (Notch)
- pnt (pointed)
- rho (rhomboid)
- Rho1 (Rho1)
- S (Star)
- spi (spitz)
- svp (seven up)
- wg (wingless)
